Organism: Arabidopsis thaliana
Source: Gene Ontology annotations
Aspect: molecular function
Evidence codes: IDA direct assay

Genes annotated directly (1):
- BGLU44 (B-S glucosidase 44): enables, IDA PMID:15604686

GO term: beta-gentiobiose beta-glucosidase activity
Catalysis of the hydrolysis of glucosidic link in beta-gentiobiose.
Identifier: GO:0080083
Parent terms: is a beta-glucosidase activity
